Organism: Homo sapiens
Source: Harmonizome dataset GO Cellular Component Annotations 2023
Set type: cellular component
Association: gene-cellular component associations from curated gene annotations
Measurement: association by literature curation

Genes (69):
ARL3 AURKA AURKB AURKC BBLN BOD1 CALM1 CALM2 CALM3 CAPN6 CCDC57 CDK1 CENPE CEP295 CHMP1A CHMP1B CHMP2A CHMP2B CHMP3 CHMP4A CHMP4C CHMP5 CHMP6 CHMP7 CLASP1
CLASP2 CLTC CSNK1D EML3 FAM110A FAM161A HAUS1 HAUS2 HAUS3 HAUS4 HAUS5 HAUS6 HAUS7 HAUS8 HNRNPU KIF11 KIF18A KIF18B KIF2A KIF3A KIF3B KIF4A KIFAP3 KNTC1 MAP1S
MAP9 NUMA1 PAFAH1B1 PARP4 PLK1 POLB PRC1 PSRC1 RAB11A RMDN1 RMDN2 RMDN3 SKA1 SKA2 SKA3 TTL TUBG1 ZW10 ZWILCH

Gene list: spindle microtubule
Any microtubule that is part of a mitotic or meiotic spindle; anchored at one spindle pole. (Gene Ontology, GO_0005876)
Link: http://amigo.geneontology.org/amigo/term/GO:0005876
